Fungal Protein kinase A (Fung ypkA)
Therapeutic Target Database, literature-reported target

Gene: Fung ypkA
Synonyms: Protein kinase A
Class: Kinase
Function: Exists as a heterotetramer consisting of two regulatory subunits that bind and inactivate two catalytic subunits.

Drugs by highest clinical status
Terminated: BALANOL (inhibitor)
Investigative: Rp-adenosine 3',5'-cyclic monophosphothioate triethylamine (Rp-cAMPS) (inhibitor); Rp-cAMPS (inhibitor); N6 benzyl-cAMP (activator); PMID21742770C1 (inhibitor); chelerythrine (inhibitor); [3H]cAMP (activator); PMID19364658C33 (inhibitor); BX-912 (inhibitor); BX-795 (inhibitor); PMID20005102C1 (inhibitor); Ro-4396686 (inhibitor); 4-[(3,5-diamino-1H-pyrazol-4-yl)diazenyl]phenol (inhibitor)
